Organism: Homo sapiens
Source: Human Phenotype Ontology gene annotations

Genes with this phenotype in their diseases (2):
- BMPR1A (bone morphogenetic protein receptor type 1A): Juvenile polyposis of infancy (ORPHA:79076, occasional)
- PTEN (phosphatase and tensin homolog): Juvenile polyposis of infancy (ORPHA:79076, occasional)

Further genes annotated to more specific terms (16):
CCND1 DLST FH KIF1B MAX MDH2 NF1 RET SDHA SDHAF2 SDHB SDHC SDHD SLC25A11 TMEM127 VHL

Phenotype: Hemangioblastoma
A hemangioblastoma is a benign vascular neoplasm that arises almost exclusively in the central nervous system. Hemangioblastomas consist of a tightly packed cluster of small blood vessels forming a mass of up to 1 or 2 cm in diameter.
Identifier: HP:0010797
Synonyms: Haemangioblastoma
Parent terms: is a Benign neoplasm of the central nervous system
Child terms with annotated genes: Cerebellar hemangioblastoma (2); Retinal capillary hemangioma (16); Spinal hemangioblastoma (2)
